IGFL2 (Homo sapiens): relations recorded in curated interaction databases

IGFL2 interacts with IGFLR1 (IntAct) [PMID 21454693]; PITX1 (IntAct/BioGRID) [PMID 32296183]; PLEKHA7 (IntAct/BioGRID) [PMID 32296183]; TLX3 (IntAct/BioGRID) [PMID 32296183].